Organism: Homo sapiens
Source: TransmiR v3, literature

Activated microRNAs (6):
- hsa-mir-137: PMID 24970808
- hsa-mir-199a-1: A2780, Luciferase reporter assay; PMID 29512773
- hsa-mir-214: PMID 27811858
- hsa-mir-335: HEK-293T;A2780CP, ChIP, Luciferase reporter assay; PMID 36627652
- hsa-mir-496: PMID 28509407
- hsa-mir-548d-1: HEK-293T, ChIP, Luciferase reporter assay; PMID 31937753

Transcription factor: FOXD3 (forkhead box D3)
